GO term: peptidyl-cysteine S-nitrosylase activity
Species: Mus musculus
Database: Gene Ontology annotations
Description: Catalysis of the transfer of a nitric oxide (NO) group to a sulphur atom within a cysteine residue of a protein.
Identifier: GO:0035605
Synonyms: S-nitrosylase activity
Parent terms: is a transferase activity, transferring nitrogenous groups; is a catalytic activity, acting on a protein
Aspect: molecular function
Evidence codes: IDA direct assay; IEA electronic annotation; ISO sequence orthology; ISS sequence or structural similarity

Genes annotated directly (5):
- Blvrb (biliverdin reductase B): enables, IDA (has input UniProtKB:P30519) PMID:38056462; ISS; IEA; ISO
- Gapdhrt (glyceraldehyde-3-phosphate dehydrogenase, retrotransposed): enables, ISO; IEA
- Gapdh (glyceraldehyde-3-phosphate dehydrogenase): enables, ISS; ISO; IEA
- Gapdhrt2 (glyceraldehyde-3-phosphate dehydrogenase, retrotransposed 2): enables, ISO; IEA
- Nos1 (nitric oxide synthase 1, neuronal): enables, IEA; ISO
